Organism: Macaca mulatta
Source: Gene Ontology annotations
Aspect: cellular component
Evidence codes: IBA biological aspect of ancestor; IEA electronic annotation

Genes annotated directly (4):
- TRAF2 (TNF receptor associated factor 2): part of, IEA; IBA
- ERN1 (endoplasmic reticulum to nucleus signaling 1): part of, IBA; IEA
- MAP3K5 (mitogen-activated protein kinase kinase kinase 5): part of, IEA
- ERN2 (endoplasmic reticulum to nucleus signaling 2): part of, IBA; IEA

GO term: IRE1-TRAF2-ASK1 complex
A protein complex of the endoplasmic reticulum membrane that consists of IRE1 (Inositol-requiring enzyme-1), TRAF2 (TNF receptor-associated factor 2) and ASK1 (Apoptosis signal-regulating kinase 1, a MAP3K).
Identifier: GO:1990604
Parent terms: is a membrane protein complex; is a endoplasmic reticulum protein-containing complex; part of endoplasmic reticulum membrane
